U-0126
Homo sapiens, Probes & Drugs

Targets (22):
- CYP3A4 (cytochrome P450 family 3 subfamily A member 4): biochemical pActivity 6.0
- THPO (thrombopoietin): biochemical pActivity 4.9
- CHRM1 (cholinergic receptor muscarinic 1): biochemical pActivity 4.75
- HPGD (15-hydroxyprostaglandin dehydrogenase): biochemical pActivity 4.55
- EGFR (epidermal growth factor receptor): biochemical pActivity 4.38
- ALOX15 (arachidonate 15-lipoxygenase): biochemical pActivity 4.9
- MAP2K1 (mitogen-activated protein kinase kinase 1): biochemical pActivity 6.3
- KDM4E (lysine demethylase 4E): biochemical pActivity 4.65
- MAPT (microtubule associated protein tau): biochemical pActivity 4.53
- CYP1A2 (cytochrome P450 family 1 subfamily A member 2): biochemical pActivity 4.7
- CYP2C19 (cytochrome P450 family 2 subfamily C member 19): biochemical pActivity 4.6
- CYP2D6 (cytochrome P450 family 2 subfamily D member 6 (gene/pseudogene)): biochemical pActivity 6.1
- KMT2A (lysine methyltransferase 2A): biochemical pActivity 4.65
- LEF: biochemical pActivity 4.65
- HIF1A (hypoxia inducible factor 1 subunit alpha): biochemical pActivity 5.9
- ALOX12 (arachidonate 12-lipoxygenase, 12S type): biochemical pActivity 4.68
- HSD17B10 (hydroxysteroid 17-beta dehydrogenase 10): biochemical pActivity 5.1
- MAPK1 (mitogen-activated protein kinase 1): biochemical pActivity 6.4
- MEN1 (menin 1): biochemical pActivity 4.65
- FFP: biochemical pActivity 4.3
- ALDH1A1 (aldehyde dehydrogenase 1 family member A1): biochemical pActivity 4.7
- RORC (RAR related orphan receptor C): biochemical pActivity 4.45
